Organism: Homo sapiens
Source: ChEA3 tissue library, circulatory
Content: genes co-expressed with the factor in samples of this tissue

Co-expressed genes (300):
RP11-294J22.5, RP11-361A23.2, TXNP3, HLA-DRB7, HIGD1B, RP11-686D22.10, CD300LF, TRAV6, SPP1, HSPE1P1, AC109638.1, CCL3L1, RP11-368J21.3, RP11-758G22.1, MTCYBP4, ARC, SLC4A10, DPYS, CCL18, ZNHIT1P1, HES5, MTCO2P2, RP11-251G23.2, KRTAP3-2, RP11-471J7.1,
FTLP2, HMGB1P21, MRPS36P1, CD80, LY86, RP3-369A17.6, SNX10, CD83, DLX5, FOLR2, MMP12, CLLU1-AS1, APOC1, OSM, HES1, TM4SF19-DYNLT2B, MOGAT1, RP11-807C20.2, HCAR3, NRBF2P3, PLA2G7, NFKBIA, GNLY, FTL, NCF4,
KLF10, GADD45B, CAMTA1, CCL3L3, CA2, RP11-134E15.2, FCER1G, NDUFC2-KCTD14, DNAJB1, CDH16, RP11-817O13.1, HSPE1P3, FTLP3, TMIGD3, HEY1, NACA3P, MAP3K8, EAF2, FTLP5, RP11-65B23.3, SLC22A1, FTLP1, TYROBP, TIMM8BP2, MMP7,
CSTB, DNAJC19P9, FAM177A1P1, RPS7P3, CHCHD2P4, ECRG4, RP11-404F10.6, CTC-554D6.1, FTLP8, RPL21P38, TMEM26, CTD-3148I10.9, TIMCCP1, RP11-692N5.2, VMO1, TRBV20-1, TTC32, CCNHP1, DNAI2, PRR13P7, CAGE1, ELOCP21, MMP9, HMGB1P3, IGFLR1,
RP11-12A2.1, TXN, XCL2, ATP5PF, RP4-765C7.2, IGSF6, RP3-477M7.6, BAALC, CALHM6, CSF2, CCL3, RP4-758J24.4, AK6, PSMC1P5, WTAP, APOE, RP11-496I2.4, C1orf54, CD300LB, LRRC69, BCL2A1, MFSD2A, MTND6P12, NMB, KMO,
SEC63P1, HSPA1A, RWDD4P2, SPHAR, LAMTOR5P1, ZNF177, RPL21P12, RP11-416L21.2, SLAMF7, SDS, CXCL2, CCDC152, IBSP, C1QA, FAM170B, THEMIS, TRGC2, RP11-419L20.2, HSPE1P4, MRPS10P1, RP3-468K18.5, SLC31A2, MS4A4A, TNFAIP8, DDX43,
CXCL3, TDO2, CTBP2P1, TSLP, RP11-456P18.2, AURKC, TIPARP, ANKRD49, CCRL2, TRDC, SIGLEC5, RPL23AP93, CTSS, SNRPGP14, G0S2, FOS, MTND1P23, HS3ST2, GCNA, CH17-8C20.5, MAP1LC3B2, RP11-3J10.7, KRT17, POMP, RPL5P34,
TRAV4, KLRB1, TM4SF19, GMFG, HLA-DMA, SRPK2P1, MED30, ATP6V0D2, RPL7P51, RP11-361M10.4, AC079199.2, RP4-591B8.2, CASKP1, EIF4A3P1, RP11-290L1.7, RP11-479A21.1, RP11-506B6.5, RP11-696F10.1, TUBBP11, USP9YP34, OR7E10P, IGLV2-28, RP4-810F7.1, LL22NC03-24A12.9, POM121L3P,
CCL20, MTND1P5, CLVS1, LGALS13, CTD-2207L17.1, OR6C75, RP11-804M7.2, AC008984.6, ELL2P2, AC103563.2, CEP19, EIF4A3, UBE2V1P8, WI2-2334D6.1, IZUMO3, C1orf52, RP11-32B5.1, RPRM, RP11-333E13.2, LLPAC-136A2.1, RP1-90J20.10, RP3-365I19.2, GEM, RP11-134L4.2, CCDC110,
HSPA6, AIF1, MTND6P11, ZFAND2A, CTD-2396E7.7, RP11-767C6.1, CTD-2552B11.3, IGHV1OR15-1, RP11-294C11.4, SEC63P2, POLR3GP2, RP11-272G22.3, NCR3, RP11-91J3.1, IL20, AL139333.1, RP11-119J18.1, RP1-96H9.5, NR4A2, LAMTOR3, NDUFA5P5, TRAJ34, RP11-23B5.2, B3GNTL1P1, ATP5MGP5,
DLEU7, COX7A1, RPL7P53, DLGAP2, PRELID2P1, AC009502.1, AC010095.6, NDUFAF4P1, RP11-1079J22.1, OR13D1, RP11-293F5.8, RP11-366I13.3, CTB-161J7.1, PLEKHA3P1, RAET1M, UPK3A, TOMM20P2, SERF1A, IGHVII-74-1, GCHFR, NF1P2, AC008850.3, RPS2P1, RP11-115N12.1, NHLH2,
ADAMDEC1, RP6-43L17.1, KCNE2, MREG, S100A3, XXBAC-BPG34I8.3, TMEM70, TRGJ1, TRGJ2, CCL4, OVOL1, CD72, CHIT1, SNRPGP6, TPPP3, RBMX2P3, AKR1D1, RP4-756H11.5, RNASE3, NDUFB4P11, OTOA, PRDM1, ID2, TRIM80P, RP11-221H10.1

Transcription factor: UNCX (UNC homeobox)
